Organism: Homo sapiens
Source: Enrichr library Rummagene transcription factors
Set type: gene sets mined from supplementary tables of open-access papers
Resource: https://rummagene.com/

Genes (594):
AAAS, ABCA12, ABCA9, ABCB8, ABHD1, ABLIM3, ACBD4, ACOD1, ACP5, ACVR1C, ADAMTSL5, ADGB, ADGRV1, ADM2, AGBL2, AGBL5, AHDC1, AIP, AKR1D1, ALOX5, AMT, ANAPC11, ANGPT4, ANKLE1, ANKRD13B,
ANKRD13D, ANKRD39, APBB1, APELA, APLNR, ARHGEF17, ARMC5, ARSI, ASAP3, ASIC4, ATF7, ATG9B, ATP10D, ATP5MC2, ATP6V1B1, ATRAID, ATXN7L2, AVPR1B, B3GNT3, B9D2, BAAT, BARX1, BARX2, BAZ2A, BCAR1,
BCKDHA, BGLAP, BMP1, BORCS8-MEF2B, BSPRY, BTBD19, C2CD4C, CAD, CARMIL2, CARMIL3, CBX4, CCDC102A, CCDC137, CCDC142, CCDC9, CCR10, CCR2, CD34, CD5, CD7, CDC26, CDC6, CDH17, CDH3, CDK2AP2,
CEBPA, CELSR2, CENPA, CFAP206, CFP, CGN, CHEK1, CHRNA9, CHRNB1, CIAO1, CLDN23, CLDN4, CLDN7, CLN3, CMBL, CNTF, CNTFR, COBL, COL13A1, COL16A1, COL18A1, COL7A1, COL9A2, COQ4, CORO2B,
CORO7, CPLANE2, CPLX2, CPLX3, CPN2, CRABP2, CRELD1, CRIP2, CRISPLD2, CRLF1, CRTC2, CSAD, CSF1, CSRNP2, CSRP2, CTDNEP1, CTU1, CYB561D2, CYP24A1, CYP3A5, DAZAP2, DBN1, DCAF11, DCHS1, DCSTAMP,
DDIT3, DEPTOR, DGUOK, DHDH, DHH, DHRS13, DLL3, DMAC2, DMBT1, DNAH10, DNAJC5G, DOHH, DOK3, DPEP2, DQX1, DSG4, DUSP23, DYNLT4, EBP, ECH1, ECSIT, EEF1G, EFNA2, EFNB1, EGF,
EIF4B, EIF4EBP2, EIF5A, EIF5AL1, ELP5, EMID1, EMILIN1, ENGASE, ERBB2, ESAM, ESPN, ETNK2, EXOSC5, EXTL1, F13A1, FAM110A, FAM171A2, FAM181B, FAT2, FBLIM1, FDPS, FERMT3, FGF6, FGL2, FHIP1B,
FJX1, FKBP11, FKBP2, FKBP5, FLOT1, FOXE1, FPGS, FRMD8, FRMD8P1, FSCN1, FSTL3, FUS, FZD2, G0S2, G6PC3, GADD45GIP1, GBE1, GCDH, GDPGP1, GEMIN7, GGCX, GIT1, GLI1, GLIS2, GLMP,
GLYATL3, GNMT, GPAA1, GPKOW, GPR142, GPR37, GPRC5C, GPT, GRIN2C, GRM3, GRM7, GRN, GSE1, GTPBP3, GZMM, H2AJ, H2AX, H2AZ2, HACL2, HAX1, HDAC5, HDDC3, HES1, HGH1, HIC1,
HIGD2A, HIGD2B, HNRNPA0, HNRNPUL1, HR, HSPA2, HSPB9, HSPBP1, HSPG2, HYAL3, ID1, IER5, IGFBP4, IL17RC, IL17RE, IL1B, IL1RAP, IL34, IL4I1, IL6R, IMP3, INAFM2, INO80B, INO80E, INSC,
IPO4, IRX6, ISM1, ISOC2, ISYNA1, ITGA3, ITGA7, ITGB7, ITIH6, JTB, JUNB, JUND, KANSL2, KCNB2, KCNK2, KCNK4, KEAP1, KIAA1614, KIAA1755, KIT, KLF1, KLF2, KLHL4, KMT5C, LAD1,
LAMA2, LAMB2, LAMTOR2, LBX2, LDHD, LDLR, LENG8, LGR6, LHFPL5, LIMCH1, LIPE, LLGL1, LMNA, LONRF3, LPXN, LRFN1, LRRC20, LRRC32, LRRC3C, LSM10, LZTS1, LZTS2, MAP3K6, MAP7D1, MAP7D2,
MAX, MBLAC1, MECP2, MED11, MED29, MEF2B, MEOX2, METRN, METTL25B, METTL27, MEX3B, MGAT1, MID1IP1, MIDN, MISP, MOGS, MPL, MPP2, MRI1, MRPL4, MRPL41, MRPL43, MRPL55, MRPS12, MRPS16,
MRPS21, MRPS24, MSX1, MTERF4, MTFP1, MTMR11, MTNR1B, MUS81, MVD, MXD3, MZB1, N4BP3, NAB2, NAGK, NAGLU, NCKAP5L, NDUFA13, NDUFAF3, NDUFAF8, NDUFB7, NDUFS8, NDUFV1, NEFM, NFIL3, NFIX,
NFKB2, NHSL3, NICN1, NID1, NLGN3, NOS3, NPM2, NRG2, NTRK1, NUDT16L1, OGG1, OLFML2B, OPA3, OSBPL7, OTUB1, PAQR5, PBXIP1, PC, PCDH12, PCK2, PCOLCE, PDF, PDLIM4, PEAR1, PEBP4,
PELP1, PEX11B, PFAS, PHC2, PHLDA3, PHLDB1, PIH1D1, PIN4, PLA2R1, PLCD3, PLD3, PLEKHA6, PLEKHG5, PLEKHH3, PLEKHS1, PLIN4, PLP1, PLPPR3, PMVK, PNKP, PODXL, POLR3D, PORCN, PPIL1, PPOX,
PPP1R12C, PPP1R1B, PPP1R35, PPP2R1A, PPRC1, PREB, PRR15L, PRR7, PRRX2, PRUNE1, PSMB6, PSRC1, PTGDR, PTGER2, PTPMT1, PTPRN, PTPRZ1, PYGO2, QPCTL, QTRT1, RAD9A, RAPGEF3, RAPGEFL1, RASA4, RASA4B,
RASAL1, RASAL3, RASSF1, RASSF10, RB1, RCCD1, RELA, REM1, RENBP, RFX1, RGS4, RIIAD1, RIPOR1, RNF115, RORC, RPL18A, RPRML, RPS28, RPUSD3, RRS1, RTKN, RUFY4, RUNDC3A, S100A14, S1PR2,
SAMD14, SAMD4B, SCARF2, SCNM1, SCO2, SCRN2, SCUBE3, SCYL1, SDK2, SELENOH, SELENOW, SEMA3G, SEMA4B, SEMA4G, SEMA6C, SERF2, SFN, SFTPB, SGCZ, SHE, SHH, SHROOM4, SIX2, SKIC2, SLC1A7,
SLC24A2, SLC25A34, SLC25A39, SLC26A4, SLC38A11, SLC39A1, SLC4A1, SLC4A2, SLC5A6, SLC61A1, SLC6A8, SMUG1, SNTB2, SNX21, SORBS3, SOWAHB, SOX8, SOX9, SP1, SPAG5, SPATA2L, SPC24, SPOCK2, SPRYD3, SPTB,
SPTBN2, SRA1, SREBF1, SSBP4, STMN3, STRA6, SUOX, SUSD2, SUV39H1, SVBP, SYDE1, SYNPO, SYPL2, SYTL1, TAF6, TAF6L, TARBP2, TARS2, TBCB, TBKBP1, TBX21, TBXA2R, TCF15, TCF7L1, TCN2,
TDO2, TESPA1, TFE3, TGFB1, THEM4, TIMCC, TIMELESS, TIMM10, TIMM10B, TIMM13, TINAGL1, TKFC, TLX2, TMEM108, TMEM109, TMEM132A, TMEM132C, TMEM147, TMEM167B, TMEM200B, TMEM216, TMEM223, TMEM278, TMEM35B, TMEM98,
TMUB1, TNFRSF14, TNFSF4, TNNC2, TNS4, TOMM6, TPST1, TRAPPC5, TRIM3, TRIM62, TRNP1, TRPT1, TSFM, TTC24, TUBA1C, TYSND1, UBA7, UBALD1, UBTD1, UQCC3, USHBP1, USP2, VASN, VLDLR, VPS72,
VWA5B2, WBP1, WDR55, WDR74, WDR76, WNT10A, WNT11, WNT5B, WNT6, ZC3H10, ZFAND2B, ZFPM1, ZFTRAF1, ZNF282, ZNF385A, ZNF513, ZNF653, ZNF687, ZNRD2

Set: PMC6117931-12864 2018 5033 MOESM3 ESM.xlsx-Fay Heat LPS-Gene Symbol IRF6
Study: PMC6117931
